microRNA set: lipase activator activity (GO:0060229)
Species: Homo sapiens
Database: miEAA, GO Annotations indirect mature

microRNAs (11):
hsa-miR-3620-3p, hsa-miR-485-5p, hsa-miR-1470, hsa-miR-4790-3p, hsa-miR-4469, hsa-miR-6865-3p, hsa-miR-4667-3p, hsa-miR-6784-3p, hsa-miR-3162-3p, hsa-miR-4780, hsa-miR-6862-3p
